GO term: antigen receptor-mediated signaling pathway
Species: Gallus gallus
Database: Gene Ontology annotations
Description: The series of molecular signals initiated by the cross-linking of an antigen receptor on a B or T cell.
Identifier: GO:0050851
Synonyms: antigen receptor-mediated signalling pathway
Parent terms: is a immune response-activating cell surface receptor signaling pathway
Child terms with annotated genes: T cell receptor signaling pathway (107); B cell receptor signaling pathway (27)
Aspect: biological process
Evidence codes: IEA electronic annotation

Genes annotated directly (1):
- BCAR1 (BCAR1 scaffold protein, Cas family member): involved in, IEA

Further genes annotated to more specific terms (124):
- A0A8V0X6W0
- YLEC8 (c-type lectin like 8, MHCY region)
- A0A8V0YKA4
- A0A8V0YZP4
- A0A8V1A2V7
- BTNL13 (butyrophilin like 13)
- YLEC62 (c-type lectin like 62, MHCY region)
- CD3E (CD3 epsilon subunit of T-cell receptor complex)
- LOC121106480 (T-cell surface glycoprotein CD8 alpha chain-like)
- CD247 (CD247 molecule)
- GRB2 (growth factor receptor bound protein 2)
- PTPN22 (protein tyrosine phosphatase non-receptor type 22)
- KLHL6 (kelch like family member 6)
- BG3 (BG antigen 3, MHCB region)
- BLEC1 (c-type lectin like 1, MHCB region)
- NFKB1 (nuclear factor kappa B subunit 1)
- TXK (TXK tyrosine kinase)
- A0A8V0XU73
- EIF2B2 (eukaryotic translation initiation factor 2B subunit beta)
- VTCN1 (V-set domain containing T cell activation inhibitor 1)
- YLEC12 (c-type lectin like 12, MHCY region)
- PCASP1 (paracaspase 1)
- EIF2B5 (eukaryotic translation initiation factor 2B subunit epsilon)
- LOC107049168 (T-cell surface glycoprotein CD8 alpha chain-like)
- SKAP1 (src kinase associated phosphoprotein 1)
- BMX (BMX non-receptor tyrosine kinase)
- TNFRSF21 (TNF receptor superfamily member 21)
- A0A8V0YZA1
- BTNL15A (butyrophilin like 15A)
- FYB1 (FYN binding protein 1)
- YLEC53 (c-type lectin like 53, MHCY region)
- A0A8V0Z6S0
- TRAF6 (TNF receptor associated factor 6)
- LCK (LCK proto-oncogene, Src family tyrosine kinase)
- YLEC46 (c-type lectin like 46, MHCY region)
- HHLA2 (HHLA2 member of B7 family)
- CD79B (CD79b molecule)
- LOC101751912
- LOC121113327
- NCKAP1L (NCK associated protein 1 like)
- LOC124416945 (T-cell surface glycoprotein CD8 alpha chain-like)
- SH2B1 (SH2B adaptor protein 1)
- ICOSLG (inducible T-cell costimulator ligand)
- YLEC44 (c-type lectin like 44, MHCY region)
- PTPRC (protein tyrosine phosphatase, receptor type C)
- A0A8V0XS33
- A0A8V0YTA4
- YLEC50 (c-type lectin like 50, MHCY region)
- A0A8V0X4K5
- A0A8V0XE51
- RC3H2 (ring finger and CCCH-type domains 2)
- LOC107053324 (T-cell surface glycoprotein CD8 alpha chain-like)
- SYK (spleen associated tyrosine kinase)
- FYN (FYN proto-oncogene, Src family tyrosine kinase)
- A0A8V0YZ20
- VAV3 (vav 3 guanine nucleotide exchange factor)
- A0A8V0XA14
- LAT2 (linker for activation of T cells family member 2)
- LOC121113234 (T-cell surface glycoprotein CD8 alpha chain-like)
- LOC107053306 (T-cell surface glycoprotein CD8 alpha chain-like)
- LOC121113232 (T-cell surface glycoprotein CD8 alpha chain-like)
- PDE4B (phosphodiesterase 4B)
- A0A8V0X6W5
- CD28 (CD28 molecule)
- A0A8V0XJ34
- A0A8V0YZX2
- ZC3H12A (zinc finger CCCH-type containing 12A)
- CD8A (CD8A molecule)
- LOC121113333
- PRKCB (protein kinase C beta)
- LOC100857817 (T-cell surface glycoprotein CD8 alpha chain-like)
- A0A8V0Z0H2
- BG8 (BG antigen 8, MHCB region)
- A0A8V0X6J6
- LOC121110775 (T-cell surface glycoprotein CD8 alpha chain-like)
- PDE4D (phosphodiesterase 4D)
- FYB2 (FYN binding protein 2)
- LOC121110778 (T-cell surface glycoprotein CD8 alpha chain-like)
- A0A3Q3ASC7
- LOC101747821
- LOC121106949
- CD276 (CD276 molecule)
- LOC107049158 (T-cell surface glycoprotein CD8 alpha chain-like)
- KHDRBS1 (KH RNA binding domain containing, signal transduction associated 1)
- A0A8V0YZX3
- A0A8V0YZS7
- NFKBIZ (NFKB inhibitor zeta)
- BG1 (BG antigen 1, MHCB region)
- SH2D6 (SH2 domain containing 6)
- EIF2B1 (eukaryotic translation initiation factor 2B subunit alpha)
- PLEKHA1 (pleckstrin homology domain containing A1)
- LOC121106473 (T-cell surface glycoprotein CD8 alpha chain-like)
- CD38 (CD38 molecule)
- A0A8V0YZN7
- BCL2 (BCL2 apoptosis regulator)
- LOC124417056 (T-cell surface glycoprotein CD8 alpha chain-like)
- GATA3 (GATA binding protein 3)
- PRAM1 (PML-RARA regulated adaptor molecule 1)
- NFATC2 (nuclear factor of activated T-cells 2)
- BTK (Bruton tyrosine kinase)
- TEC (tec protein tyrosine kinase)
- ITK (IL2 inducible T-cell kinase)
- BG5 (BG antigen 5, MHCB region)
- A0A8V0Z7M0
- SLC39A6 (solute carrier family 39 member 6)
- EIF2B3 (eukaryotic translation initiation factor 2B subunit gamma)
- ZAP70 (zeta chain of T cell receptor associated protein kinase)
- THY1 (Thy-1 cell surface antigen)
- RFTN1 (raftlin, lipid raft linker 1)
- LOC101748987 (FCH domain only protein 1-like)
- MOG (myelin oligodendrocyte glycoprotein)
- RC3H1 (ring finger and CCCH-type domains 1)
- A0A8V0Z212
- LOC121113331
- BTNL14 (butyrophilin like 14)
- WNK1 (WNK lysine deficient protein kinase 1)
- EIF2B4 (eukaryotic translation initiation factor 2B subunit delta)
- SIVA1 (SIVA1 apoptosis inducing factor)
- THEMIS (thymocyte selection associated)
- A0A8V0X4T0
- BLEC3 (c-type lectin-like receptor 3)
- DENND1B (DENN domain containing 1B)
- BGV (BG antigen V-region-like, MHCB region)
- A0A8V0Z0Z1
